Set: line
Species: Homo sapiens
Database: Harmonizome dataset GeneRIF Biological Term Annotations
Set type: biological term
Association: gene-biological term associations from literature-supported statements describing functions of genes
Measurement: association by literature curation

Genes (1147):
A2M, ABCB1, ABCB8, ABCC1, ABCC8, ABCD1, ABCE1, ABCG2, ABCG5, ABL1, ACE2, ACHE, ACOT13, ACP3, ACVR1C, ADA, ADAM12, ADAM33, ADAMTS13, ADCYAP1, ADGRE5, ADH1C, ADIPOQ, ADIPOR1, ADIPOR2,
ADK, ADM, ADRA2B, AFP, AGER, AGT, AGTR1, AHR, AHSG, AIM2, AKAP1, AKT1, ALAD, ALCAM, ALDH1A1, ALDOA, ALK, ALKBH3, ALOX12, ALOX15, ALOX5, ALOX5AP, AMBP, ANGPT1, ANGPT2,
ANKH, ANXA1, ANXA2, ANXA3, ANXA5, APAF1, APEX1, APOBEC3D, APOBEC3F, APOBEC3G, APOD, APP, AQP1, AQP3, AQP4, AR, ARHGEF7, ARID1A, ASCL4, ATG14, ATM, ATOX1, ATP2A2, ATP7B, AURKA,
B2M, B3GNT8, B4GALT5, BAG3, BAG4, BAX, BCAR1, BCCIP, BCL2, BCL2L1, BCL2L11, BCL2L2, BCL3, BDKRB1, BDKRB2, BDNF, BECN1, BGLAP, BIRC3, BIRC5, BMAL1, BMAL2, BMI1, BMP2, BMP4,
BMP6, BMPR1A, BMPR1B, BMPR2, BMX, BNIP2, BRAF, BRCA1, BRCA2, BRD4, BSG, BTG2, BTK, BUB1, BUB1B, C7, CACNA1C, CACNA1G, CACNA1H, CALR, CAMK2G, CAPN2, CASP1, CASP14, CASP2,
CASP3, CASP7, CASP8, CASP9, CASR, CAV1, CAV2, CBL, CBS, CCL11, CCL17, CCL2, CCL22, CCL5, CCN1, CCN2, CCN3, CCNA1, CCND1, CCND2, CCNE1, CCR4, CCR5, CCR7, CD109,
CD14, CD1A, CD1D, CD200, CD24, CD247, CD36, CD4, CD44, CD46, CD55, CD59, CD63, CD7, CD82, CD8A, CD9, CD99, CDC25B, CDC25C, CDC42, CDH1, CDH17, CDK1, CDK2,
CDK7, CDK8, CDK9, CDKN1A, CDKN1B, CDKN2A, CDX2, CEBPA, CEBPB, CELF2, CENPE, CERK, CES2, CFTR, CGB5, CHD2, CHD7, CHEK1, CHEK2, CHI3L1, CHL1, CHMP2B, CHP2, CHRM3, CHRNA4,
CHRNB2, CIITA, CITED1, CITED2, CLCA1, CLDN4, CLDN6, CLDN7, CLDN9, CLIP1, CLOCK, CLU, CNR1, CNR2, COL11A1, COL12A1, COL1A2, COL21A1, COMT, COPS5, CREBBP, CRH, CRISP3, CRK, CRKL,
CRTC1, CRYAB, CSF1R, CSF2, CSF2RA, CSF3, CSF3R, CSPG4, CTCF, CTH, CTNNB1, CTNNBL1, CTSB, CTSD, CTSL, CUL4A, CUL5, CUX1, CX3CL1, CXCL1, CXCL10, CXCL12, CXCL16, CXCL8, CXCR3,
CXCR4, CXXC1, CYBB, CYLD, CYP11B1, CYP11B2, CYP19A1, CYP1A1, CYP1A2, CYP1B1, CYP26B1, CYP27B1, CYP2C19, CYP2E1, CYP2J2, CYP2S1, CYP3A4, CYP4Z1, CYP7A1, DAPK1, DAXX, DBI, DBN1, DCC, DCD,
DCN, DCT, DCTN1, DDIT3, DDR1, DDX20, DEFA1, DELEC1, DHFR, DHRS7, DIO2, DIRAS3, DKK1, DLC1, DLK1, DLL1, DMAP1, DMBT1, DMD, DMP1, DNMT1, DNMT3A, DNMT3B, DOCK1, DPP4,
DRD1, DRD2, DRD3, DRD4, DTNBP1, DUOX1, DUOX2, DUOXA2, DUSP1, DYRK1B, E2F1, EAF1, EAF2, EBAG9, EBF1, ECRG4, EDNRA, EDNRB, EEF2, EFEMP1, EGF, EGFR, EGR1, EIF4E, EIF4EBP1,
EIF5A, EIF5B, ELK1, ELOBP2, EML4, EN2, ENG, ENO1, ENSA, EOLA1, EP300, EPC1, EPHB4, EPHX2, EPO, EPOR, ERBB2, ERCC1, ERCC2, ERCC6, ERG, ERGIC2, ERO1A, ERP29, ESCO2,
ESR1, ESR2, ETS1, EXO1, EZH2, EZR, F11R, F2RL1, F8, FABP7, FAM110C, FANCC, FANCI, FANCL, FAP, FAS, FASLG, FAU, FBXW7, FCER2, FCGR2A, FCGRT, FERMT3, FEZF2, FFAR1,
FFAR3, FGA, FGB, FGF1, FGF2, FGF7, FGFR1, FGFR4, FGG, FGL1, FHIT, FLCN, FLOT2, FLT3, FMR1, FN1, FOLR1, FOS, FOXA2, FOXM1, FOXO1, FRAT1, FRK, FRMD7, FSCN1,
FTL, FUS, FUT1, FXN, FXYD5, FYB1, FZD2, FZD9, GABPA, GABRA1, GADD45G, GAPDH, GAST, GATA1, GATA2, GATA3, GCAT, GCH1, GCNT1, GFAP, GGT1, GH1, GH2, GJA1, GJB2,
GJB6, GLI1, GLIPR1, GNL3, GNLY, GNRH1, GNRH2, GP6, GPC3, GPC6, GPLD1, GPX1, GPX4, GRAP2, GRIN2B, GSK3B, GSN, GSTM1, GSTP1, GZMB, H19, H2AX, H2AZ1, H3C15, H4C16,
HAVCR2, HCAR2, HCAR3, HCCAT5, HCLS1, HCRTR1, HDAC1, HDAC3, HDAC9, HEMGN, HFE, HGF, HIF1A, HLA-A, HLA-G, HMGCR, HMOX1, HNF1A, HNF4A, HNRNPA2B1, HOTAIR, HOXA10, HOXA5, HOXA7, HOXA9,
HOXC8, HPRT1, HPSE, HRAS, HSD17B1, HSP90AA1, HSP90B1, HSPA4, HSPA5, HSPB1, HSPB2, HTR2A, ICAM1, ID1, IDH1, IER3IP1, IFNAR1, IFNAR2, IFNB1, IFNG, IFNL1, IGF1, IGF1R, IGF2, IGF2BP2,
IGFBP1, IGFBP3, IGFBP6, IGFBP7, IGH, IL11, IL12A, IL12B, IL13, IL13RA2, IL15, IL15RA, IL16, IL17A, IL18, IL1A, IL1B, IL1RAPL1, IL2, IL22, IL23A, IL24, IL2RA, IL4, IL6,
IL6R, IL6ST, ILK, ING4, INHBA, INHBC, INHBE, INPPL1, INS, INSIG2, INSM1, IRAK4, IRF1, IRF5, ITGA2B, ITGA6, ITGA9, ITGAV, ITGB1, ITGB2, ITGB3, ITIH1, ITIH3, ITM2B, JAK1,
JAK2, JAK3, JMJD1C, JUN, JUNB, KCNA3, KCNH2, KCNJ2, KCNK2, KCNK3, KCNK9, KCNMA1, KCNQ1OT1, KCNRG, KDR, KEAP1, KIRREL1, KISS1, KISS1R, KIT, KL, KLF4, KLF5, KLF6, KLK10,
KLK11, KLK3, KMT2C, KPNA2, KRAS, KRIT1, KRT8, L1RE1, LAMA2, LAMA3, LAMB1, LCP1, LDLR, LEF1, LEP, LEPR, LGALS1, LGALS14, LGALS3, LGR5, LHCGR, LILRB1, LLGL1, LOX, LPAR1,
LRIG1, LRP5, LRRK2, LSM4, LUM, LYN, MAGEB2, MAGEC1, MALAT1, MAML2, MAOA, MAP2K1, MAP3K5, MAPK1, MAPK14, MAPK3, MAPK8, MARCKS, MBD1, MBD2, MBL2, MC3R, MC4R, MCHR2, MCL1,
MDK, MDM2, MECOM, MECP2, MEIS1, MET, METTL9, MFHAS1, MGAT5, MGMT, MGP, MICA, MICB, MIF, MIR100, MIR122, MIR124-1, MIR124-2, MIR124-3, MIR126, MIR130A, MIR132, MIR143, MIR145, MIR146A,
MIR155, MIR155HG, MIR15A, MIR16-1, MIR17, MIR182, MIR195, MIR19B1, MIR202, MIR208A, MIR21, MIR215, MIR218-1, MIR221, MIR222, MIR23A, MIR27A, MIR27B, MIR3134, MIR34C, MIR382, MIR449B, MIR451A, MIR496, MIR512-1,
MIR663A, MIR9-1, MIRLET7A1, MIRLET7I, MITF, MKI67, MLH1, MLH3, MMACHC, MME, MMP1, MMP13, MMP14, MMP2, MMP3, MMP7, MMP9, MNDA, MPZ, MRE11, MSH5, MSH6, MSMB, MST1R, MT-CO1,
MT-ND5, MT2A, MT3, MTAP, MTHFR, MTOR, MTR, MTRR, MTTP, MUC1, MUC2, MUC4, MUC5AC, MVP, MYC, MYCN, MYD88, MYH9, MYOZ1, NACC1, NANOG, NAT1, NBN, NCAM1, NCOA1,
NCOA2, NCOA3, NCOA4, NCR2, NCR3, NDRG1, NDST1, NEDD9, NF1, NFE2L2, NFKB1, NGB, NGF, NHERF2, NKRF, NKX2-8, NLGN4X, NMT1, NOCT, NOS2, NOS3, NOTCH1, NOTCH2, NOX4, NPAS3,
NPC1, NPHS1, NPM1, NQO1, NR0B2, NR1I2, NR3C1, NRF1, NT5E, NTF3, NTRK1, NTRK3, NTS, NTSR1, NUCLEOLIN, NUPR1, NUTM1, OCLN, ODC1, OLFM3, OLR1, ONECUT1, OPRM1, ORAI1, OSM,
OVGP1, P2RY1, P2RY12, PAG1, PAK1, PARP3, PAWR, PAX3, PAX7, PBX1, PCAT4, PCM1, PCP4, PCSK9, PDCD1, PDCD4, PDE4A, PDGFA, PDGFRA, PDGFRB, PDIA3, PDLIM3, PDLIM7, PDPN, PDX1,
PEBP4, PER1, PGR, PGRMC1, PHB2, PIK3CA, PIK3CG, PIK3R1, PIM2, PIN1, PIP, PIP4K2A, PIP4K2B, PIWIL2, PKD1, PLA2G2A, PLA2G4A, PLAAT3, PLAT, PLAUR, PLCG1, PLD1, PLD2, PLIN1, PLIN2,
PLXNB1, PML, POLD1, POLI, POLM, POLR1G, POLR1H, PON1, PON3, POSTN, POU2F1, POU5F1, PPARA, PPARD, PPARG, PPARGC1A, PPP1R1C, PPP3CA, PPP3CB, PPP3CC, PPP3R1, PPT1, PRDX3, PRG2, PRKACA,
PRKAR1A, PRKCA, PRKCD, PRKCE, PRKCI, PRKCZ, PRKDC, PROC, PROK1, PROM1, PRPF8, PRSS8, PRTN3, PSEN1, PTCH1, PTEN, PTGER3, PTGER4, PTGFR, PTGS1, PTGS2, PTH, PTH1R, PTHLH, PTK2,
PTK2B, PTN, PTPN2, PTPN6, PTPRC, PTPRK, PYCARD, RAB4A, RABEP1, RAC1, RAD51, RAD52, RAG1, RAG2, RAPGEF1, RASGRF1, RASSF1, RB1, RBL2, RBM17, RBM5, RBPJ, RCC1, RECK, RELA,
RELN, RET, RETN, RFXAP, RGMA, RGS22, RHOA, RHOB, RHOC, RIC3, RIGI, RIN1, RNASET2, RND3, RNF128, RNF181, ROR2, RPS14, RPS29, RPS4Y1, RPS6KA5, RRM2B, RTN4, RUNX1, RUNX1T1,
RUNX2, RUNX3, RXRA, RXRB, S100A7, S100A8, S100A9, SALL4, SCARB1, SCN5A, SDC1, SDC2, SDHD, SELP, SEMA3B, SERPINA6, SERPINB5, SERPINE1, SFN, SFTPD, SH3GL2, SHH, SIRT1, SIRT6, SLC10A1,
SLC10A2, SLC13A4, SLC13A5, SLC15A1, SLC16A1, SLC19A1, SLC1A2, SLC22A3, SLC22A5, SLC29A4, SLC2A1, SLC2A3, SLC2A4, SLC30A2, SLC31A1, SLC35B3, SLC3A2, SLC6A11, SLC6A3, SLC6A4, SLC6A5, SLC7A1, SLC7A11, SMAD1, SMAD2,
SMAD4, SMAD5, SMAD7, SMARCA4, SMN1, SMN2, SMPD1, SMURF1, SMYD3, SNAI1, SNCA, SOCS3, SOD1, SOD2, SORT1, SOX2, SOX9, SP1, SP3, SPARC, SPECC1, SPI1, SPINT1, SPINT2, SPRY2,
SRC, SRD5A1, SREBF2, SRR, SSB, SSTR1, SSTR2, ST3GAL1, ST7, STAT1, STAT3, STAT5A, STAT5B, STAT6, STC2, STRA13, STS, SUFU, SULF1, SULF2, SUPV3L1, SUV39H1, SUZ12, TAC1, TACR1,
TARDBP, TBXA2R, TCF7L2, TCIM, TDG, TEK, TERF1, TERF2IP, TERT, TFAP2A, TFF3, TFPI2, TFRC, TGFA, TGFB1, TGFB3, TGFBR2, TGM2, THPO, TIMM50, TIMP1, TIMP2, TIMP3, TINF2, TIRAP,
TJP1, TLE1, TLE4, TLN1, TLR2, TLR3, TLR4, TLR6, TLR7, TMPRSS2, TMSB10, TMSB4X, TMX1, TNF, TNFRSF10A, TNFRSF10B, TNFRSF11B, TNFRSF18, TNFRSF1A, TNFRSF8, TNFSF10, TNFSF11, TNFSF13, TNFSF18, TNKS,
TOB1, TOP2A, TP53, TP73, TPD52, TPI1, TPP1, TRA, TRADD, TRAF6, TRB, TRDMT1, TREM1, TRG, TRIM22, TRPA1, TRPC1, TRPC5, TRPV6, TSHR, TSHZ2, TSHZ3, TSPO, TSPY1, TTR,
TUBB, TWIST1, TXLNG, TXNIP, TXNRD1, TYMS, UBE2C, UGT2B15, UGT2B17, UHRF1, UQCRFS1, USP28, UTS2R, VAMP7, VAV1, VCAN, VDR, VEGFA, VEGFC, VEGFD, VHL, VTCN1, VTI1A, VTN, WAS,
WNT1, WNT3, WNT4, WNT5A, WRN, WT1, WWOX, XBP1, XIAP, XPA, XPC, XRCC1, XRCC5, XRCC6, XYLT2, YAP1, YY1, ZBTB16, ZBTB42, ZFP36, ZMIZ1, ZNF521
